GO term: CD40 signaling pathway
Species: Rattus norvegicus
Database: Gene Ontology annotations
Description: The series of molecular signals initiated by the binding of the cell surface receptor CD40 to one of its physiological ligands, and ending with the regulation of a downstream cellular process, e.g. transcription.
Identifier: GO:0023035
Synonyms: CD40 signalling pathway
Parent terms: is a cell surface receptor signaling pathway
Aspect: biological process
Evidence codes: IEA electronic annotation; ISO sequence orthology

Genes annotated directly: involved in, IEA; ISO (6):
Tnip2 Traf5 Traf2 Itga5 Rnf31 Cd40

Genes annotated directly: involved in, ISO (4):
Cd40lg, Itgb1, Traf3ip2, Traf6
